GO term: secondary active sulfate transmembrane transporter activity
Species: Bos taurus
Database: Gene Ontology annotations
Description: Enables the secondary active transfer of sulfate from one side of a membrane to the other. Secondary active transport is the transfer of a solute across a membrane, up its concentration gradient. The transporter binds the solute and undergoes a series of conformational changes. Transport works equally well in either direction and is driven by a chemiosmotic source of energy. Secondary active transporters include symporters and antiporters.
Identifier: GO:0008271
Synonyms: secondary active sulphate transmembrane transporter activity; sulphate porter activity
Parent terms: is a sulfate transmembrane transporter activity; is a secondary active transmembrane transporter activity
Child terms with annotated genes: sulfate:proton symporter activity (1); sodium:sulfate symporter activity (1); sulfate:chloride antiporter activity (1)
Aspect: molecular function
Evidence codes: IEA electronic annotation; ISS sequence or structural similarity

Genes annotated directly (1):
- UCP2 (uncoupling protein 2): enables, ISS; IEA

Genes annotated directly: enables, IEA (8):
SLC13A1, SLC26A1, SLC26A11, SLC26A2, SLC26A3, SLC26A4, SLC26A5, SLC26A6

Further genes annotated to more specific terms (1):
SLC26A8
